Golgi vesicle budding
Drosophila melanogaster, Gene Ontology annotations

The evagination of the Golgi membrane, resulting in formation of a vesicle.

Identifier: GO:0048194
Synonyms: Golgi-derived vesicle budding
Parent terms: is a vesicle budding from membrane; part of Golgi vesicle transport
Child terms with annotated genes: Golgi transport vesicle coating (1)
Aspect: biological process
Evidence codes: IBA biological aspect of ancestor

Genes annotated directly (1):
- sau (sauron): involved in, IBA

Further genes annotated to more specific terms (1):
- ArfGAP3 (ADP-ribosylation factor GTPase activating protein 3)
